# PMC7793767-Table 2.docx-0-Upregulated Genes In The Pancreas Of AA Vs Controls 1 TEAD1

Organism: Homo sapiens
Source: Enrichr library Rummagene transcription factors
Set type: gene sets mined from supplementary tables of open-access papers
Resource: https://rummagene.com/

Genes (70):
- CSMD3 (CUB and Sushi multiple domains 3)
- KRTAP5-7 (keratin associated protein 5-7)
- CFAP45 (cilia and flagella associated protein 45)
- PSG7 (pregnancy specific beta-1-glycoprotein 7)
- KRTAP5-4 (keratin associated protein 5-4)
- RNF112 (ring finger protein 112)
- FOXA1 (forkhead box A1)
- TM4SF5 (transmembrane 4 L six family member 5)
- HRCT1 (histidine rich carboxyl terminus 1)
- S100B (S100 calcium binding protein B)
- ABHD12B (abhydrolase domain containing 12B)
- ERAP1 (endoplasmic reticulum aminopeptidase 1)
- AGMAT (agmatinase (putative))
- IL33 (interleukin 33)
- PSG4 (pregnancy specific beta-1-glycoprotein 4)
- DDX43 (DEAD-box helicase 43)
- UTP11 (UTP11 small subunit processome component)
- CEACAM1 (CEA cell adhesion molecule 1)
- PSG1 (pregnancy specific beta-1-glycoprotein 1)
- CEACAM7 (CEA cell adhesion molecule 7)
- RAD21L1 (RAD21 cohesin complex component like 1)
- MBP (myelin basic protein)
- CADM2 (cell adhesion molecule 2)
- HOXA2 (homeobox A2)
- KRTAP5-2 (keratin associated protein 5-2)
- BCL2L15 (BCL2 like 15)
- KRTAP5-5 (keratin associated protein 5-5)
- PSG8 (pregnancy specific beta-1-glycoprotein 8)
- TBX3 (T-box transcription factor 3)
- RPSA2 (ribosomal protein SA 2)
- CHIC1 (cysteine rich hydrophobic domain 1)
- H2AZ2 (H2A.Z variant histone 2)
- CEACAM5 (CEA cell adhesion molecule 5)
- C1QTNF1 (C1q and TNF related 1)
- NXPH3 (neurexophilin 3)
- PHYHIPL (phytanoyl-CoA 2-hydroxylase interacting protein like)
- PGC (progastricsin)
- NPR3 (natriuretic peptide receptor 3)
- PSG9 (pregnancy specific beta-1-glycoprotein 9)
- KRTAP5-8 (keratin associated protein 5-8)
- PSPH (phosphoserine phosphatase)
- SIX1 (SIX homeobox 1)
- MPPED1 (metallophosphoesterase domain containing 1)
- DOK6 (docking protein 6)
- PSG3 (pregnancy specific beta-1-glycoprotein 3)
- MSC (musculin)
- PSG6 (pregnancy specific beta-1-glycoprotein 6)
- PPEF2 (protein phosphatase with EF-hand domain 2)
- NELL2 (neural EGFL like 2)
- SCRG1 (stimulator of chondrogenesis 1)
- PTPN20 (protein tyrosine phosphatase non-receptor type 20)
- SLITRK6 (SLIT and NTRK like family member 6)
- RPSA (ribosomal protein SA)
- ETV5 (ETS variant transcription factor 5)
- CALB1 (calbindin 1)
- GLP2R (glucagon like peptide 2 receptor)
- OOEP (oocyte expressed protein)
- LRRC39 (leucine rich repeat containing 39)
- SMPD3 (sphingomyelin phosphodiesterase 3)
- NHS (NHS actin remodeling regulator)
- CEACAM6 (CEA cell adhesion molecule 6)
- PPY (pancreatic polypeptide)
- BMP7 (bone morphogenetic protein 7)
- SP5 (Sp5 transcription factor)
- TRIM24 (tripartite motif containing 24)
- ADGRL3 (adhesion G protein-coupled receptor L3)
- EGLN3 (egl-9 family hypoxia inducible factor 3)
- MS4A8 (membrane spanning 4-domains A8)
- PHLDA2 (pleckstrin homology like domain family A member 2)
- KRTAP5-10 (keratin associated protein 5-10)

Study: PMC7793767
